Organism: Candida albicans SC5314
Source: Gene Ontology annotations
Aspect: molecular function
Evidence codes: IEA electronic annotation

Genes annotated directly (1):
- TAF145 (Taf145p): enables, IEA

Further genes annotated to more specific terms (2):
- TFG1 (transcription factor IIF subunit)
- CAALFM_C110120CA (transcription factor TFIIE subunit)

GO term: RNA polymerase II general transcription initiation factor binding
Binding to a basal RNA polymerase II transcription factor, any of the factors involved in formation of the preinitiation complex (PIC) by RNA polymerase II and defined as a basal or general transcription factor.
Identifier: GO:0001091
Synonyms: RNA polymerase II basal transcription factor binding
Parent terms: is a RNA polymerase II complex binding; is a general transcription initiation factor binding
Child terms with annotated genes: TFIIF-class transcription factor complex binding (1); TFIIH-class transcription factor complex binding (1)
